# dystroglycan complex (GO:0016011)

Organism: Mus musculus
Source: miEAA, GO Annotations indirect mature

microRNAs (6):
mmu-miR-30e-5p, mmu-miR-324-3p, mmu-miR-301b-3p, mmu-miR-19b-3p, mmu-miR-1930-5p, mmu-miR-223-3p
